Organism: Rattus norvegicus
Source: Rat Genome Database disease ontology annotations
Evidence codes: ISO sequence orthology

Genes annotated directly (8):
- Hmbs (hydroxymethylbilane synthase): ISO from ClinVar PMID:11013452
- Sema3c (semaphorin 3C): ISO from CTD PMID:15548583
- Nkx2-6 (NK2 homeobox 6): ISO PMID:15649947; ISO from ClinVar PMID:25741868
- Gata6 (GATA binding protein 6): ISO from ClinVar
- Pbx1 (PBX homeobox 1): ISO PMID:18723445
- Tmem260 (transmembrane protein 260): ISO from ClinVar PMID:25741868
- Puf60 (poly-U binding splicing factor 60): ISO from ClinVar PMID:25741868
- Nkx2-5 (NK2 homeobox 5): ISO from ClinVar PMID:10587520

Further genes annotated to more specific terms (7):
Supt16h, Gata4, Foxh1, Tbl1xr1, Add1, Tbx1, Tbx2

Disease: Persistent Truncus Arteriosus
A congenital anomaly caused by the failed development of TRUNCUS ARTERIOSUS into separate AORTA and PULMONARY ARTERY. It is characterized by a single arterial trunk that forms the outlet for both HEART VENTRICLES and gives rise to the systemic, pulmonary, and coronary arteries. It is always accompanied by a ventricular septal defect.
Identifier: DOID:9003752
Parent terms: is a Aortopulmonary Septal Defect
Child terms with annotated genes: Conotruncal Cardiac Defects (10)
